GO term: 3',5'-nucleotide bisphosphate phosphatase activity
Species: Escherichia coli K-12
Database: Gene Ontology annotations
Description: Catalysis of the reaction: 3',5'-nucleoside bisphosphate + H20 = 5'-nucleoside monophosphate + phosphate.
Identifier: GO:0097657
Parent terms: is a phosphatase activity
Aspect: molecular function
Evidence codes: EXP inferred from experiment; IEA electronic annotation

Genes annotated directly (1):
- rnm (RNase AM): enables, EXP PMID:25871919; IEA
